high-density lipoprotein particle
Homo sapiens, Harmonizome dataset COMPARTMENTS Text-mining Protein Localization Evidence Scores

A lipoprotein particle with a high density (typically 1.063-1.21 g/ml) and a diameter of 5-10 nm that contains APOAs and may contain APOCs and APOE; found in blood and carries lipids from body tissues to the liver as part of the reverse cholesterol transport process. (Gene Ontology, GO_0034364)

Set type: cellular component
Association: protein-cellular component associations from automated text-mining of biomedical literature
Measurement: association by text-mining

Genes (121):
LPA, APOA1, APOA2, LCAT, CETP, APOB, PLTP, ABCA1, APOE, LPL, PON1, SCARB1, APOC3, COG2, SPINK5, LIPG, LIPC, ABCG1, APOL1, INS, SAA1, APOM, APOD, NAT10, PLA2G7,
CRP, ALB, APOA4, PON3, LDLR, SHBG, CXCL14, APOC2, CMA1, MYDGF, APOF, APOC1, PLA2G1B, JPH3, TGM4, SAA2, DLL1, SACK1H, NAXE, CHD1L, PDZK1, IGLV1-47, LBP, MPO, PON2,
PCTP, ZDHHC23, CLU, COG1, ASRGL1, ABCG5, SAA4, VCAM1, ABCG4, PCOLCE2, HPR, HDLBP, PPARA, PLA2G12B, HMGCR, APOA5, USF1, NOS3, CUBN, APOH, CYP27A1, POMC, DLX3, ABCA7, HMGA2,
NPC1, ICAM1, HBA1, GPIHBP1, HBA2, MBTPS1, LAMTOR3, APOO, MBOAT7, SELE, TF, ENPP7, ABCG8, CCT4, ANGPTL3, LEP, ZNF202, IL6, CTSC, RIPOR2, SULT2A1, BGN, SCP2, NR1H3, PLA2G2A,
MAPK8IP1, SERPINC1, SERPINA7, APC2, LEF1, C4B, BPI, PLA2G10, ADH5, OSBPL8, SPTLC1, SPTLC2, SNTB1, IRF6, HDX, IGBP1, TMPRSS15, PHEX, SMPD1, MSRA, ACACA
